Organism: Mus musculus
Source: miEAA, GO Annotations indirect mature

microRNAs (18):
- mmu-let-7b-5p
- mmu-miR-133a-3p
- mmu-miR-15a-5p
- mmu-miR-1a-3p
- mmu-miR-223-3p
- mmu-miR-296-3p
- mmu-miR-297a-5p
- mmu-miR-298-5p
- mmu-miR-30e-5p
- mmu-miR-324-3p
- mmu-miR-34b-5p
- mmu-miR-466d-5p
- mmu-miR-466i-5p
- mmu-miR-466k
- mmu-miR-466l-5p
- mmu-miR-758-3p
- mmu-miR-7b-5p
- mmu-miR-96-3p

microRNA set: insulin receptor activity (GO:0005009)
